HuBMAP ASCT+B Augmented with RNA-seq Coexpression
Organism: Homo sapiens
Source: Harmonizome
Anatomical structure and cell type biomarker annotations from the HuBMAP ASCT+B tables, augmented with RNA-seq coexpression data from ARCHS4

## Brain_CT2_DLCT6b 104
Genes: GBP4, PHF11, SAMD9L, TRIM22, XAF1

## Brain_CT2_LLC 272
Genes: FREM2, LAMP5, PDGFD, SFRP1

## Large intestine_CT1_T killer
Genes: CD2, CD3E, CD4, CD5, CD8A, FOXP3

## Spleen_CT2_Splenic Stromal Cell
Genes: CCL21, CR1, CXCL13, NGFR, THY1, TNFSF11

## Kidney_CT1_non Classical Monocyte
Genes: DCX, FCGR3A, HLA-DRA, ITGAL, LILRB2

